# NFYA (nuclear transcription factor Y subunit alpha)

Organism: Homo sapiens
Source: ChEA3 tissue library, brain
Content: genes co-expressed with the factor in samples of this tissue

Co-expressed genes (300):
OR8B9P, AC078899.4, CD300LB, SLED1, MB21D2, ZNF136, PDPR, ZNF84, AC006077.4, WASHC4, RP11-403D15.1, GNG5B, NUTM2G, PRAMEF17, NCOA3, TIMCCP1, ZC3H12C, RPS26P21, RP11-478C1.8, HMGN2P20, CYP7A1, PTAR1, KRT18P41, RP11-368M16.3, RP11-404P21.8,
EPHA5, ZNF544, POGZ, KDM7A, HDAC9, DACT1, RP11-627K11.3, HMGB1P47, IPMK, FBLN1, TAS2R63P, VN1R78P, KMT2A, GTF2IP9, CEP162, APC, VCAN, RAP1GDS1, RP11-579O24.1, ITPRID1, ADAM10, FAM117B, CTNND1, SHPRH, HMGB3P3,
L3HYPDH, GSPT1, PAPOLA, CTD-2542C24.3, OR4R1P, RPS4XP23, BRAFP1, EIF4G2, NYNRIN, RP11-100E13.3, RBFOX2, CAPN7, PDLIM3, EIF4EBP2, RP11-147L13.7, RP11-272L13.4, ZNF711, ZNF675, RP11-637O19.3, PUM1, H3-3B, HIF1A, ZC3H13, RP11-15E18.5, FCRL3,
RP4-718P11.1, IMMP2L, CD101, NSMAF, RNF217, NBEAL1, CCDC142, NPIPA5, BIRC2, MARCHF6, ZMYM2, WDR19, ARMC1, ZNF292, ACTR3, ETNK1, KRT18P31, RARS2, C4orf33, TET1, CEP170, GAB4, CPLANE1, KAT6A, DDX6,
RMI1, MATR3, PINLYP, DGCR8, ACSM2B, FRMD5, GCSAML, NIPSNAP3A, STMN1, RIMKLB, DDX17, SF3B1, LECT2, RP13-395E19.4, ANKRD20A19P, LDHAL6CP, YOD1, ISX, TRPM7, GNS, ZKSCAN8, FAR1, IGSF3, CES5A, ATXN1L,
SYNE2, TNKS2, RAB11FIP2, BMS1P1, PRORY, LDC1P, TUBB, CHD9, CHP2, TNKS, CERS5, UBR4, ZNF532, TUBA1A, C1QTNF6, ABCC9, UBR5, AKT3, SULT1E1, ZNF736P9Y, PHIP, HMGCS1, SMAGP, SLC38A2, WT1,
POLR2B, PGAP1, ZNF30, ARL8B, USP34, CTD-3035D6.1, NOS3, ERVW-1, EIF4B, PCMTD2, MAJIN, RP11-261B23.2, SPOPL, ZNF780A, RP11-490K7.4, HNRNPH1, KDM5B, JKAMP, PPP6R3, HTN3, CLK1, AP1AR, PTBP2, HEY1, ABI2,
EZR, CTTNBP2NL, UBE2F, UBFD1, WNK3, KIRREL1, XPO1, DET1, RNF38, C9orf152, GOPC, DPYD, GTF2IP4, FUBP1, MED23, TAOK1, FAT1, GTF2IP7, DIRC3, MUC21, ANKRD50, OTUD4, ZC3H11A, NEUROG2, DDX5,
DAPP1, B3GALNT2, SLC17A4, SLC51B, STK17A, BSPRY, LONRF1, RP11-5A11.1, CACHD1, TTC3, CMTR2, DNAJC10, FOXG1, RP11-484L7.2, CLK2, CYSLTR2, TMIGD2, STT3A, HMGA2, BNIP3L, ADAMTS9, CCDC14, SPG11, PPEF1, ZFP91,
IGF1R, ERGIC2, DCLRE1C, CASP2, SEMA6A, TIA1, IGHVII-28-2, AHCTF1, TBC1D25, DNAJC27, TOP2B, FKBP9, KANSL1, NBEA, LNPEP, ZNF410, SON, TM9SF3, ZBTB10, AADACL3, ZNF286A, REV3L, RP11-460G11.2, SIGLEC11, SMG1,
CORO1C, SLC5A1, SMCHD1, DNAJA1, ACSM6, CAVIN4, OGA, ZNF350, H1-0, PGM3, MIB1, KLHL24, BIRC6, POMT1, KCTD3, RPL7, TET2, NFX1, RP1-228P16.7, ANTXR1, WSB1, WDR6, PSMB5, HMGB1P28, DYNC1H1,
ACTB, HSP90AA1, BCLAF1, KIDINS220, IKZF2, HOXA13, TRIM21, ZBTB37, ROBO1, SUCO, MACF1, APOL4, DELEC1, TCTN3, CASD1, ZNF460, LRRN1, RDH16, ITGAV, TBC1D8, NSD1, SFRP1, GPC4, HNRNPA0, HAPSTR1
